Juvenile-Onset Dystonia
Homo sapiens, Rat Genome Database disease ontology annotations

Identifier: DOID:9006985
Synonyms: DEVELOPMENTAL MALFORMATIONS-DEAFNESS-DYSTONIA SYNDROME; DJO
Parent terms: is a dystonia
Evidence codes: EXP inferred from experiment; IAGP association of genotype and phenotype

Genes annotated directly (1):
- ACTB (actin beta): EXP from CTD; IAGP from OMIM
